# regulation of axon regeneration

Organism: Gallus gallus
Source: Gene Ontology annotations
Aspect: biological process
Evidence codes: IEA electronic annotation

Any process that modulates the frequency, rate or extent of axon regeneration.

Genes annotated directly (1):
- STK24 (serine/threonine kinase 24): involved in, IEA

Further genes annotated to more specific terms (6):
- CNTF (ciliary neurotrophic factor)
- EPHA4 (EPH receptor A4)
- FIGNL2 (fidgetin like 2)
- INPP5F (inositol polyphosphate-5-phosphatase F)
- PTPRS (protein tyrosine phosphatase, receptor type S)
- SCARF1 (scavenger receptor class F member 1)

Identifier: GO:0048679
Parent terms: is a regulation of response to external stimulus; is a regulation of neuron projection regeneration; is a regulation of response to wounding
Regulates: regulates axon regeneration
Child terms with annotated genes: positive regulation of axon regeneration (2); negative regulation of axon regeneration (4)
